# regulation of siRNA processing

Organism: Gallus gallus
Source: Gene Ontology annotations
Aspect: biological process
Evidence codes: IEA electronic annotation

Any process that modulates the frequency, rate or extent of siRNA processing.

Genes annotated directly (1):
- TARBP2 (TARBP2, RISC loading complex RNA binding subunit): involved in, IEA

Identifier: GO:0070921
Synonyms: regulation of chromatin silencing by small RNA, production of siRNA; regulation of production of siRNA involved in chromatin silencing by small RNA; regulation of production of siRNA involved in RNA interference; regulation of RNA interference, production of siRNA
Parent terms: is a regulation of regulatory ncRNA processing
Regulates: regulates siRNA processing
